ZBTB33 (zinc finger and BTB domain containing 33)
Homo sapiens, ChEA3 tissue library, skin

Content: genes co-expressed with the factor in samples of this tissue

Co-expressed genes (300):
FEM1B, RMND5A, FAM135A, AFTPH, PLEKHF2, ZNF711, EGLN1, NAB1, NEBL, CLCN3, H3-3A, GRIP1, XK, GALNT1, SLC19A2, MAP3K1, OSBPL8, RAP2A, HIPK1, KIF21A, CPEB2, MIER3, PANK3, ARL5A, ANKRD46,
BRWD3, RAB14, ZNF24, P2RY1, HOOK1, IPMK, CNOT6, ZNRF2, CTDSPL2, SPOPL, PPP1R2, BCL11B, PPP4R3A, PCMTD1, PLEKHA1, MBTD1, VPS36, PREPL, PAQR3, MKRN1, CLINT1, FBXW7, TMEM65, TPRG1, ZBTB6,
RAB6A, AADACL2, GAN, YTHDC1, RETREG1, CLEC2A, FAM199X, PPM1B, TMEM106B, LRRC1, PDCD4, YTHDC2, GCH1, LRRC8B, CD1A, AFF1, LSM14A, RAB10, NIPAL1, SIAH1, MPP7, PPM1L, AP1AR, REST, SHTN1,
ARAP2, ADSS2, ZC3H11A, LMBRD2, IL33, EPS15, CMPK1, SMARCAD1, OTUD1, MREG, NDFIP2, RAB11A, ID4, CD1E, NAP1L2, POLR2M, CLPX, CLDND1, STK24, REEP1, C21orf91, KMT2E, DLG2, CD9, TSPAN13,
TET3, CLDN8, GATM, OBI1, TMEM168, SMIM13, YPEL2, ZBTB18, MAF, ARHGEF35, APPL1, CD2AP, NMNAT3, AXIN2, HAL, ENDOU, BTC, GRHL2, PHF10, ARHGAP12, OTUD7A, HIPK3, LDLRAD3, RORA, RPL22,
ETV3, MAGT1, GPBP1L1, UBE4B, PI4K2B, ATP7A, PPP1R14C, BMP7, PGAP1, NFIB, YTHDF2, ZNF273, BCL11A, RNF149, P2RY14, TANC1, GABPA, CCDC6, FAM76B, SLC30A9, GLCCI1, PANK1, ITPRID2, ZRANB2, SLC22A3,
MAL2, KIF13A, SLC49A4, DOCK9, ATL2, EMB, CPEB3, TRIM33, HECA, HOMER2, FBXL3, ABCD3, NPY1R, PCF11, CMTM6, SRSF2, MAP4K5, TMEM64, TIAM1, NHLH2, HOOK3, NPNT, VBP1, MYO6, GCA,
TJP1, ATAD2B, EIF4E3, MAP3K2, CA13, PRRC1, SMAD5, FGFR2, FDX1, PERP, TNFRSF19, NHLRC2, GJA1, CNTNAP3B, ITM2B, RWDD4, ZC2HC1A, RP11-569G9.7, ABI1, MAT2B, CHPT1, YIPF6, OSBPL11, SLC9C1, NUDT4,
CH507-9B2.9, C11orf71, ABLIM1, MED13, FBXO3, KLF5, KRT77, LRATD1, BPIFC, SH3BP2, MYB, TRIT1, MTMR1, SDE2, NDUFA5, C2orf69, PPP6C, GIPC2, CDC37L1, TMPRSS11GP, MBNL2, USP12, FZD6, PRKAR1A, MPZL3,
AK4, GTF2A1, L3MBTL4, FAM13C, HEY2, ISOC1, ACBD3, RELCH, RP11-35D5.4, PRKAA1, MBOAT2, ZFAND6, TC2N, DDI2, IKZF5, TFAP2C, SLC15A1, FBXO45, YTHDF1, OARD1, PM20D2, CTNNBIP1, KLRF2, TAF4B, OXR1,
ELOVL7, ZBTB34, JMY, HEATR5B, AUTS2, TRAPPC6B, SRRM1, CDC42SE2, RNF11, NPTN, RALA, HACE1, SLC44A1, TPD52, ZBTB43, TAF1, CFAP97, PUM2, IMPACT, TMED2, CCSAP, SLC22A5, MRFAP1L1, SLC16A10, LANCL1,
TNFRSF13C, MOB1B, ITM2A, GPR27, RALYL, ZDHHC21, CUL3, ACADL, HYCC2, LONRF1, NCOA2, SPRY1, SERPINB13, KCTD3, RIOX2, AC025335.1, RAB1A, MMD, N4BP2L1, GSTA4, CNOT6L, MYLIP, PHYHIPL, CILK1, DSG1
